negative regulation of cellular respiration
Sus scrofa, Gene Ontology annotations

Any process that stops, prevents or reduces the frequency, rate or extent of cellular respiration.

Identifier: GO:1901856
Synonyms: down regulation of cellular respiration; down regulation of oxidative metabolic process; down regulation of oxidative metabolism; down-regulation of cellular respiration; down-regulation of oxidative metabolic process; down-regulation of oxidative metabolism
Parent terms: is a negative regulation of metabolic process; is a regulation of cellular respiration
Regulates: negatively regulates cellular respiration
Child terms with annotated genes: negative regulation of oxidative phosphorylation (4)
Aspect: biological process
Evidence codes: IBA biological aspect of ancestor; IEA electronic annotation

Genes annotated directly (2):
- ETFRF1 (electron transfer flavoprotein regulatory factor 1): involved in, IBA
- TRAP1 (TNF receptor associated protein 1): involved in, IEA

Further genes annotated to more specific terms (3):
- ACTN3 (actinin alpha 3)
- MLXIPL (MLX interacting protein like)
- RHOA (ras homolog family member A)
